Organism: Homo sapiens
Source: DisGeNET, all sources
Class: Disease or Syndrome

Score 0.3 or more (3):
- HAX1 (HCLS1 associated protein X-1)
- VPS45 (vacuolar protein sorting 45 homolog)
- DDX41 (DEAD-box helicase 41)

Score 0.1 to 0.3 (6):
- GFI1 (growth factor independent 1 transcriptional repressor)
- CSF3R (colony stimulating factor 3 receptor)
- JAGN1 (jagunal vesicle mediated transporter 1)
- CSF3 (colony stimulating factor 3)
- ELANE (elastase, neutrophil expressed)
- G6PC3 (glucose-6-phosphatase catalytic subunit 3)

Score below 0.1, mostly text-mined (57):
CD34, LEF1, G6PC1, STAT5B, CSF1R, GATA2, RPS19, STAT5A, AKT1, CAMP, CDKN2A, CSF2, HCLS1, S100A9, SRI, WAS, CDK2AP2, TCIRG1, SUB1, RPP14, LAMTOR2, SF3B6, H3P8, ARHGDIA, ARHGDIB,
ATP2A2, BCL2, RUNX1, RUNX1T1, CD33, CD40LG, CEBPB, CHD2, CTNNB1, DECR1, SLC37A4, HOXB8, IL1A, IL1B, IL3, CXCR2, KIT, LCN2, LTF, PTPN6, PTPN11, RAC2, SCN1A, SLPI, TP53,
KAT6A, NR0B2, HUWE1, NAMPT, CLPB, WNT3A, VPS13B

Disease: Severe congenital neutropenia
UMLS: C1853118
